microRNA set: striatal medium spiny neuron differentiation (GO:0021773)
Species: Homo sapiens
Database: miEAA, GO Annotations indirect mature

microRNAs (116):
hsa-miR-10b-5p, hsa-miR-1180-3p, hsa-miR-125a-3p, hsa-miR-125a-5p, hsa-miR-125b-5p, hsa-miR-1261, hsa-miR-1279, hsa-miR-128-1-5p, hsa-miR-128-2-5p, hsa-miR-140-3p, hsa-miR-148b-3p, hsa-miR-155-5p, hsa-miR-18a-5p, hsa-miR-1914-3p, hsa-miR-214-5p, hsa-miR-218-5p, hsa-miR-223-5p, hsa-miR-26a-5p, hsa-miR-26b-5p, hsa-miR-297, hsa-miR-299-3p, hsa-miR-3065-5p, hsa-miR-31-3p, hsa-miR-3121-3p, hsa-miR-3184-5p,
hsa-miR-324-3p, hsa-miR-345-3p, hsa-miR-34a-5p, hsa-miR-34c-5p, hsa-miR-3612, hsa-miR-3622a-5p, hsa-miR-3659, hsa-miR-3688-5p, hsa-miR-3692-3p, hsa-miR-374a-5p, hsa-miR-374b-5p, hsa-miR-3973, hsa-miR-423-5p, hsa-miR-4251, hsa-miR-4266, hsa-miR-4319, hsa-miR-4324, hsa-miR-4491, hsa-miR-449a, hsa-miR-449b-5p, hsa-miR-4645-3p, hsa-miR-4657, hsa-miR-4658, hsa-miR-4695-5p, hsa-miR-4728-3p,
hsa-miR-4732-3p, hsa-miR-4743-5p, hsa-miR-4779, hsa-miR-4781-3p, hsa-miR-4786-5p, hsa-miR-4789-5p, hsa-miR-495-3p, hsa-miR-502-3p, hsa-miR-5194, hsa-miR-548a-5p, hsa-miR-548aa, hsa-miR-548ab, hsa-miR-548ac, hsa-miR-548ad-5p, hsa-miR-548ae-5p, hsa-miR-548ak, hsa-miR-548am-5p, hsa-miR-548ap-3p, hsa-miR-548ap-5p, hsa-miR-548aq-5p, hsa-miR-548ar-5p, hsa-miR-548as-5p, hsa-miR-548au-3p, hsa-miR-548au-5p, hsa-miR-548ay-5p,
hsa-miR-548b-5p, hsa-miR-548bb-3p, hsa-miR-548bb-5p, hsa-miR-548c-5p, hsa-miR-548d-3p, hsa-miR-548d-5p, hsa-miR-548h-3p, hsa-miR-548h-5p, hsa-miR-548i, hsa-miR-548j-5p, hsa-miR-548o-5p, hsa-miR-548t-3p, hsa-miR-548w, hsa-miR-548y, hsa-miR-548z, hsa-miR-552-3p, hsa-miR-559, hsa-miR-567, hsa-miR-568, hsa-miR-5688, hsa-miR-5693, hsa-miR-574-5p, hsa-miR-580-3p, hsa-miR-605-5p, hsa-miR-6069,
hsa-miR-6074, hsa-miR-645, hsa-miR-650, hsa-miR-6514-3p, hsa-miR-670-5p, hsa-miR-6734-5p, hsa-miR-6738-5p, hsa-miR-675-3p, hsa-miR-6768-5p, hsa-miR-6781-5p, hsa-miR-6790-5p, hsa-miR-6811-3p, hsa-miR-6867-5p, hsa-miR-769-5p, hsa-miR-8075, hsa-miR-891a-3p
